Organism: Rattus norvegicus
Source: Gene Ontology annotations
Aspect: molecular function
Evidence codes: IBA biological aspect of ancestor

Genes annotated directly (1):
- Maf1: enables, IBA

GO term: RNA polymerase III core binding
Binding to an RNA polymerase III core enzyme, a multisubunit eukaryotic nuclear RNA polymerase typically composed of seventeen subunits.
Identifier: GO:0000994
Parent terms: is a RNA polymerase core enzyme binding
